# Hypoplasia of first ribs

Organism: Homo sapiens
Source: Human Phenotype Ontology gene annotations

Genes with this phenotype in their diseases (3):
- LMX1B (LIM homeobox transcription factor 1 beta): nail-patella syndrome (OMIM:161200)
- SETBP1 (SET binding protein 1): Schinzel-Giedion midface retraction syndrome (OMIM:269150)
- SF3B4 (splicing factor 3b subunit 4): Nager acrofacial dysostosis (OMIM:154400)

Identifier: HP:0006657
Synonyms: Hypoplastic first rib; Hypoplastic first ribs; Small first rib; Underdeveloped first rib
Parent terms: is a Short ribs
